Organism: Homo sapiens
Source: ChEA3, Enrichr query co-occurrence library
Content: the 300 genes that most often appear with the factor in gene lists submitted for enrichment analysis

Co-occurring genes (298):
NCOA3 PXDN NFIA SRCAP NFAT5 CTDSP2 DDR2 TNRC6B CHD6 ARID5B KMT2A PDPK1 LPP CREBBP HHAT SP1 WNK1 TRAF3 RREB1 GATAD2B LRIG1 NCOR2 NFIC HIPK2 AFF1
MRTFA ZBTB20 TEAD1 TCF7L2 EGR1 EP300 POLR1G AHNAK AKAP13 JUN ARID1A CREB3L2 WASF2 EFNA2 ZMIZ1 BHLHE40 DPYSL2 PRKCSH CBL SRRM2 LCOR KMT2C FOXN3 ASAP1 RERE
TCF12 ZFHX3 TNS1 NR3C1 PIK3R1 MELTF HOOK2 FOXO3 NF1 NFIX FOXK1 ATP2B4 GDNF SPEN TNKS C1D BMPR2 PIGU ARID1B PKN1 SMAD3 SPTBN1 ZEB2 DLEC1 NFIB
MACF1 STAT3 BPTF MEF2D ARNT FOXP1 CHD2 ATXN1 CREB5 KLF12 POLR2A UTRN CELSR1 BAZ2A FOSL2 KAT6A ARHGEF12 NCOA2 AURKB FRYL HIVEP1 FOS LNPEP CHD9 ATF7IP
IRF2BP2 ANKRD11 MED13L KLF3 TRPS1 ZNF148 FLNB AAK1 PLEC PRRC2C JMJD1C CUX1 SPRED2 MAP1B ELK4 HELZ FANCA MLXIP TRIO PTP4A3 FOXO1 POGZ IL6ST SERPINB8 BBX
PRKCA SON SMARCA2 MBNL1 AFF4 IGF1R HECA ERC1 TANC2 HMBOX1 MYH9 RUNX1 PRNP TET2 PHC3 VPS13C MRTFB PRRC2B SH3PXD2A NAV1 ATM PPP1R12A CDK6 MLF2 MEF2C
LAMC1 ETV6 TNS3 DNPEP KIF1B MEF2A CBX5 PBX1 ZEB1 ASH1L NOTCH2 CHD7 VCL ECE1 HOOK1 ABLIM1 CDK12 NIPBL JUNB HOOK3 TNRC18 BRD4 CD44 MAST4 HSPG2
GTF2I SNTB2 SASH1 KLHL24 ZFP36L2 DST ITPR2 IQGAP1 FAT1 SRGAP1 ERBIN ATXN2 ANK3 KAT6B PRDM2 APBB2 POU2F1 MYO10 KLF7 IRS2 ETS1 NCOR1 PDLIM5 TXNIP KMT2E
ATRX NR2C2 SMG1 MYC PLPPR3 ANKRD17 COL1A1 PCBP2 PRKCE EPAS1 NCOA6 DHX8 TACC1 SMIM29 ZFP36L1 PTPN14 NOTCH1 CLOCK CPEB4 RUNX2 NAV2 ANKRD52 EGFR VPS13D PCDHB16
KLF6 APC NEDD4L NR4A2 HUWE1 NDRG1 IGF2R CCND2 ARHGAP35 RORA AGO2 FEM1C JARID2 SYNE2 STAT1 CALD1 MECP2 PITRM1 ELF2 LMNA SIN3A TIMP2 BTG2 INO80D RBM33
IRF2 RB1 ARID2 HIVEP2 BCL6 ATF3 ZMYND8 CTNND1 SSH1 BCL9L HEG1 ADNP PPFIBP1 KLF13 YLPM1 FNDC3B KMT2B XRN1 ZBTB7A MTSS1 GBF1 TLN1 MIDEAS BCL2 PHACTR4
EP400 WDFY3 PHF12 MBNL2 RICTOR GSK3B CDKN1A GSE1 FN1 EPRS1 KLF4 ASXL2 AKT3 HIPK3 COLEC11 SORL1 AKAP12 HIF1A POLR1B NRP1 PLAGL1 GPATCH8 REL

Transcription factor: ATF7 (activating transcription factor 7)
